cysteine-type endopeptidase activator activity involved in apoptotic process
Sus scrofa, Gene Ontology annotations

Binds to and increases the rate of proteolysis catalyzed by a cysteine-type endopeptidase involved in the apoptotic process.

Identifier: GO:0008656
Parent terms: is a peptidase activator activity involved in apoptotic process; is a cysteine-type endopeptidase regulator activity involved in apoptotic process
Aspect: molecular function
Evidence codes: IBA biological aspect of ancestor; IEA electronic annotation; ISS sequence or structural similarity

Genes annotated directly (2):
- CTSH (cathepsin H): enables, ISS; IBA; IEA
- NKX3-1 (NK3 homeobox 1): enables, IEA
